Compound: BARASERTIB
Species: Homo sapiens
Database: DGIdb

Targets (9):
- KIT (KIT proto-oncogene, receptor tyrosine kinase): DTC
- AURKA (aurora kinase A): inhibitor; DTC, GuideToPharmacology
- PDGFRB (platelet derived growth factor receptor beta): DTC
- PDGFRA (platelet derived growth factor receptor alpha): DTC
- AURKB (aurora kinase B): inhibitor; CIViC, ChEMBL, DTC, GuideToPharmacology, MyCancerGenome, TALC
- KDR (kinase insert domain receptor): DTC
- FYN (FYN proto-oncogene, Src family tyrosine kinase): DTC
- LCK (LCK proto-oncogene, Src family tyrosine kinase): DTC
- RET (ret proto-oncogene): DTC
